Organism: Xenopus laevis
Source: Alliance of Genome Resources disease annotations
Evidence codes: IEA electronic annotation

Associated genes (1):
- wdr35.S (WD repeat domain 35 S homeolog): implicated via orthology, IEA based on WDR35 (Hsa)

Disease: short-rib thoracic dysplasia 7 with or without polydactyly
An asphyxiating thoracic dystrophy that has material basis in homozygous or compound heterozygous mutation in the WDR35 gene on chromosome 2p21.1.
Identifier: DOID:0110090
Synonyms: short rib-polydactyly syndrome 5; short rib-polydactyly syndrome type V; SRPS5; SRTD7
Parent terms: is a asphyxiating thoracic dystrophy; is a autosomal recessive disease; is a digenic disease
